Organism: Homo sapiens
Source: Probes & Drugs

Targets (10):
- RAB9A (RAB9A, member RAS oncogene family): biochemical pActivity 6.4
- SMN1 (survival of motor neuron 1, telomeric): biochemical pActivity 5.45
- KMT2A (lysine methyltransferase 2A): biochemical pActivity 4.75
- NPC1 (NPC intracellular cholesterol transporter 1): biochemical pActivity 6.25
- HTT (huntingtin): biochemical pActivity 4.9
- LMNA (lamin A/C): biochemical pActivity 4.75
- RORC (RAR related orphan receptor C): biochemical pActivity 5.52
- HSF1 (heat shock transcription factor 1): cellular pActivity 6.42
- MAPT (microtubule associated protein tau): biochemical pActivity 5.05
- MEN1 (menin 1): biochemical pActivity 4.75

Compound: PD231944
